Transcription factor: ZBTB6 (zinc finger and BTB domain containing 6)
Species: Homo sapiens
Database: ChEA3 tissue library, circulatory
Content: genes co-expressed with the factor in samples of this tissue

Co-expressed genes (300):
TMED2, TMED7, ATP7A, EDEM3, ACBD3, CSNK1G3, SLC30A6, STAM2, TMEM184C, HSPA13, CARNMT1, SCAMP1, SLC39A9, ZNF614, SLC4A7, PEX13, SAR1A, ANKRD13C, CAB39, TMEM64, TMX3, SGMS2, PAQR3, BBS10, ATL3,
CUL5, CMTR2, TM9SF3, TMTC3, METTL15, STRN3, SUDS3, ATP11C, RSRC1, KIF3A, GTF2A1, TBC1D23, UFM1, SOCS6, MAN1A2, DCUN1D4, TMX1, ELMOD2, UFL1, ASB7, PIGN, INTS2, SDE2, SEL1L, MEIS1,
BROX, STYX, ZNF229, PPP1R2, ZCCHC7, GOLIM4, ARL6, SLC30A7, CHM, LMBRD2, DCUN1D1, POLR2M, LIN54, FBXO30, DSEL, GPR180, LCA5, SLC25A32, SMIM15, NADK2, SLC16A4, RPGRIP1L, WDR43, RPE, ATAD1,
RASSF8, ZFX, BMI1, POMK, ATF1, RYK, ARB2A, SLC35F5, ZNF518B, SEC23A, SLC30A9, SLC30A5, SLC35D1, SLC25A51, MIOS, SDCCAG8, MGA, NKAPD1, UBE2Q2, ADAM10, ACVR2A, REEP3, ZNF623, EXOC8, ANKIB1,
SEC22B, MAK16, ADAM9, CLCC1, OTUD6B, DCAF17, ZMPSTE24, LIN7C, AP4E1, ZSCAN29, CEP120, ERO1A, TRPC1, MIER3, ZNF772, DTD2, LMAN1, GTF2H3, PYGO1, FKBP14, ZNF354C, RNF2, GNPDA2, COG6, ZNF281,
IMPA1, KBTBD7, SLC38A2, SAMTOR, TSLIG2, RAB6A, CCNT1, TRUB1, TMEM41B, ARHGAP12, MFN1, ABCD3, TVP23B, SNRNP48, EIF2S3, SPCS3, ITPRIPL2, UBA6, PDP1, PRKAA1, CARMIL1, SSR1, HCFC2, SMU1, VPS41,
DR1, PPP3CA, LRP6, FNIP1, RUFY2, HEATR5A, CDK14, MSANTD4, HBS1L, KLHL42, APPBP2, SLC39A10, C5orf15, RAP2C, GOPC, FAM171B, RPS6KC1, IFT80, CHIC1, UGDH, TENT4B, GTPBP10, COQ10B, LNPK, ITGAV,
ZNF234, DNAJC3, INPP5F, FBXL17, SIX4, VMA21, GOLM2, STT3B, UHMK1, ELOVL4, PPAT, SLC25A46, PPP4R2, AKAP10, ARID5B, IDE, MOCS3, CDK8, FKBP7, CFAP97, AP1AR, SLC33A1, RAB33B, PIK3C3, OSTM1,
PRELID2, TCP11L1, ACSL3, NEK1, ZNF841, MANEA, ADAMTS6, ANKRD42, TMEM68, NEDD1, BAG4, C2orf69, ZNF252P, MDM2, DPP8, DNAJA2, SOCS4, SENP5, RP11-113D6.10, MED23, ZNF773, BPNT2, LCTL, FAM199X, NECTIN3,
VAPA, SLC9A6, NAALADL2, PRIM2, ACAP2, LZTFL1, GAN, ZHX1, OPA1, TMEM263, ZNF268, SIKE1, DCLRE1C, ZDHHC2, SUCO, RAB11FIP2, METTL14, SS18, EPS15, RNF170, SMAD5, BIVM, ZNF717, ZBTB11, TMEM87B,
KIF3B, MEX3C, SAXO6, PPIL3, MPZL1, DUSP19, SLC35A5, GDAP2, ADO, TBC1D19, ZNF25, GABPA, REST, NCOA3, TRAM1, KLHL9, SBNO1, MTR, GFPT1, FAM204A, ZNF432, KLHDC1, ZNF322, FBXW7, UPRT,
IMPACT, UGGT1, KLHL28, LIG4, PCDHGA1, ZNF284, TMED10, ARL14EP, PIGK, PAFAH1B2, RAB23, RBM27, ZBTB41, CNEP1R1, TRAPPC13, PRKD3, ZC2HC1A, SLC15A4, RTCA, STT3A, RP11-835E18.4, FUT8, LTN1, FANCF, EEA1
